# PMC4152724 F2

Organism: Homo sapiens
Source: Enrichr library PFOCR Pathways 2023
Set type: genes read from a pathway figure of a published paper
Resource: https://pfocr.wikipathways.org/

Genes (11):
- ZAP70 (zeta chain of T cell receptor associated protein kinase 70)
- IL22 (interleukin 22)
- APC (APC regulator of Wnt signaling pathway)
- STAT3 (signal transducer and activator of transcription 3)
- ARNT (aryl hydrocarbon receptor nuclear translocator)
- IL22B
- IFNG (interferon gamma)
- CTLA4 (cytotoxic T-lymphocyte associated protein 4)
- STAT1 (signal transducer and activator of transcription 1)
- CD80 (CD80 molecule)
- GADD45A (growth arrest and DNA damage inducible alpha)

Study: PMC4152724
